Organism: Sus scrofa
Source: Gene Ontology annotations
Aspect: molecular function
Evidence codes: IBA biological aspect of ancestor; IEA electronic annotation

Genes annotated directly: enables, IEA (9):
DCP2, DKC1, GAR1, LOC100624586, LOC102165761, NAF1, PARN, WRAP53, XRN1

Genes annotated directly: enables, IBA; IEA (5):
SMG5, TEP1, TERT, SMG6, NOP10

GO term: telomerase RNA binding
Binding to the telomerase RNA template.
Identifier: GO:0070034
Parent terms: is a RNA binding
